# TG(18:3(6Z,9Z,12Z)/24:0/20:2n6)

Organism: Homo sapiens
Source: Harmonizome dataset HMDB Metabolites of Enzymes
Set type: metabolite
Association: protein-metabolite associations by manual literature curation
Measurement: association by literature curation

Genes (34):
PNLIP, APOC3, DGAT1, APOA4, LIPF, CETP, CD36, APOA5, P4HB, PNPLA4, PNLIPRP1, LIPC, PLB1, CPT2, APOB, MTTP, APOA1, PNPLA3, MGLL, CPT1B, LIPG, DGAT2, CES1, APOE, LIPA,
MOGAT3, MOGAT2, CEL, SLC27A1, LPL, MOGAT1, CPT1A, LIPE, PNLIPRP2

Link: http://www.hmdb.ca/metabolites/HMDB52930
